Organism: Mus musculus
Source: miEAA, GO Annotations indirect mature

microRNAs (12):
mmu-miR-1927 mmu-miR-1933-3p mmu-miR-297a-5p mmu-miR-297b-5p mmu-miR-297c-5p mmu-miR-3470a mmu-miR-667-3p mmu-miR-668-3p mmu-miR-677-5p mmu-miR-7a-5p mmu-miR-7b-5p mmu-miR-804

microRNA set: quinolinate metabolic process (GO:0046874)
